GO term: pseudouridine synthesis
Species: Caenorhabditis elegans
Database: Gene Ontology annotations
Description: The intramolecular conversion of uridine to pseudouridine within an RNA molecule.
Identifier: GO:0001522
Synonyms: pseudouridylation
Parent terms: is a RNA modification
Child terms with annotated genes: rRNA pseudouridine synthesis (6); tRNA pseudouridine synthesis (4); snRNA pseudouridine synthesis (3); mRNA pseudouridine synthesis (5)
Aspect: biological process
Evidence codes: IBA biological aspect of ancestor; IEA electronic annotation

Genes annotated directly (1):
- B0024.11 (Putative pseudouridine synthase B0024.11): involved in, IEA; IBA

Genes annotated directly: involved in, IEA (12):
dkc-1, F25H8.2, garr-1, K07E8.7, nola-3, pus-1, T24C12.3, tag-124, Y43B11AR.3, Y48C3A.20, Y73B6BL.29, ZK287.7

Further genes annotated to more specific terms (2):
F52C12.2, Y48A6B.3
